Organism: Homo sapiens
Source: Enrichr library Reactome 2022
Set type: genes taking part in a curated pathway
Resource: https://reactome.org/download-data

Genes (203):
HDAC8, PSMD6, RUNX1, PSMC4, PRKCI, AGO4, JAG2, ITCH, RBX1, ATP2A1, TLE4, H2AZ1, CREB1, TACC3, PSME1, PSMA5, CCNC, NBEA, ST3GAL4, HDAC6, HIF1A, H2AC19, RPS27A, NCOR1, H2BC12L,
PSMB7, TNRC6A, MAML1, AKT1, TNRC6C, H2BC15, H2AB1, HDAC5, HDAC10, H2AC4, PSMA7, ST3GAL3, EP300, CUL1, PSME2, PSMB5, E2F1, YBX1, H2AC20, H2BC11, PSMF1, PSMD7, SKP1, JUN, H2AC14,
ARRB2, EGFR, TNRC6B, UBB, ATP2A3, TFDP1, PLXND1, AGO3, DTX2, PSMD4, H2AC7, PSMD2, ARRB1, H2BC3, NCOR2, FURIN, PSMD14, H2BC9, HDAC9, HES5, CREBBP, DTX4, PSMD8, FCER2, AGO2,
NCSTN, TP53, DNER, KAT2A, TLE1, PSMB4, MOV10, PBX1, PSME3, AGO1, GATD3, TBL1X, APH1B, TMED2, PSMB9, H3-3B, H2BC12, PSMA1, HDAC7, MAMLD1, PTCRA, PSMB1, PSMD10, E2F3, DLK1,
H2BC21, HDAC4, PSMD9, WWC1, H2AZ2, TLE2, PSENEN, YWHAZ, H3C13, MIB2, PSMA4, PSMD12, NUMB, H3C7, H2AX, ACTA2, HDAC3, POGLUT1, H2BC5, ATP2A2, SEL1L, APH1A, STAT1, MYC, PSMC5,
H2BC17, PSMD3, NOTCH4, HDAC1, IKZF1, UBC, SIRT6, PSMB2, MAML3, PSMB10, PSMA2, FBXW7, NOTCH2, UBA52, DLL1, SMAD3, NEURL1, CDK8, FLT4, HEY1, PSEN1, MAML2, LFNG, WWP2, HEYL,
CNTN1, TFDP2, HDAC11, SEM1, HEY2, MIB1, TBL1XR1, NOTCH3, ADAM17, ST3GAL6, RFNG, PSMC6, B4GALT1, H2BC26, DLGAP5, H2BC1, H2AC6, EGF, PSMD5, PSMA3, H2BC4, H4C15, TLE3, H2BC13, RAB6A,
NOTCH1, KAT2B, PSEN2, PSMD13, POFUT1, H2BC14, HDAC2, JAG1, RBPJ, SNW1, PSMB6, PSMB8, PSMB3, ELF3, DTX1, MFNG, PSMC3, GZMB, DLL4, NEURL1B, PSMC2, ADAM10, PSMC1, FABP7, PSMD11,
H2AJ, PSMA6, CCND1

Gene set: Signaling By NOTCH R-HSA-157118
